# Eif1

Organism: Mus musculus
Source: miEAA, NPInter mature

microRNAs (6):
- mmu-miR-149-5p
- mmu-miR-693-3p
- mmu-miR-676-3p
- mmu-miR-183-3p
- mmu-miR-423-3p
- mmu-miR-1953
